regulation of fatty acid beta-oxidation
Rattus norvegicus, Gene Ontology annotations

Any process that modulates the frequency, rate or extent of fatty acid bbeta-oxidation.

Identifier: GO:0031998
Parent terms: is a regulation of fatty acid oxidation; is a regulation of lipid catabolic process
Regulates: regulates fatty acid beta-oxidation
Child terms with annotated genes: negative regulation of fatty acid beta-oxidation (8); positive regulation of fatty acid beta-oxidation (12)
Aspect: biological process
Evidence codes: IBA biological aspect of ancestor; IDA direct assay; IEA electronic annotation; IMP mutant phenotype; ISO sequence orthology; ISS sequence or structural similarity; TAS traceable author statement

Genes annotated directly (7):
- Abcb11 (ATP binding cassette subfamily B member 11): involved in, ISS; ISO
- Abcd1 (ATP binding cassette subfamily D member 1): involved in, ISO
- Cpt1a (carnitine palmitoyltransferase 1A): involved in, TAS PMID:11087756
- Lonp2 (lon peptidase 2, peroxisomal): involved in, IEA; ISO
- Mlycd (malonyl-CoA decarboxylase): involved in, IDA PMID:10516138
- Mtor (mechanistic target of rapamycin kinase): involved in, IDA PMID:17142137; IMP PMID:17142137
- Tysnd1 (trypsin like peroxisomal matrix peptidase 1): involved in, ISS; IBA; IEA; ISO

Further genes annotated to more specific terms (17):
Abcd2, Acacb, Akt1, Akt2, Cnr1, Dbi, ENSRNOG00000070329, Etfbkmt, Fabp1, Irs1, Irs2, Mfsd2a, Mtln, Obp2a, Pink1, Plin5, Twist1
